# positive regulation of lipid localization (GO:1905954)

Organism: Caenorhabditis elegans
Source: WormEnrichr library Coexpression Predicted GO Biological Process 2018
Set type: genes predicted for the term from their co-expression with genes already linked to it

Genes (200):
odr-10, F10E7.9, lin-18, lgc-30, saeg-1, kcnl-2, pck-1, mca-3, cdka-1, twk-17, unc-104, lin-2, lgc-58, pdfr-1, sulp-7, egl-2, madf-9, ptl-1, unc-64, olrn-1, gcy-28, egl-21, tbc-8, aex-6, hif-1,
dyn-1, catp-7, sta-1, ceh-18, lgc-37, flp-7, F54C9.7, acy-2, gbb-2, nac-3, lin-14, nlp-1, eat-6, glc-3, eat-4, klu-1, gar-1, slo-2, acr-19, sulp-1, aat-5, gcy-15, slo-1, rnp-9, twk-29,
mec-1, ceh-23, dlk-1, cccp-1, pde-3, ccb-1, rab-3, ubc-21, gap-1, flp-9, snt-5, ida-1, acy-4, gpa-2, nlp-14, snt-3, cmk-1, grk-2, unc-43, unc-36, flp-1, daf-5, F21D12.3, ceh-24, cha-1,
egl-19, lgc-50, npr-3, ubc-17, unc-16, unc-2, kcc-2, trp-1, tag-180, scd-2, odr-3, cho-1, dop-2, unc-80, gbb-1, ncr-1, cwp-5, glr-3, pde-6, cca-1, cdk-14, trp-2, abts-3, dop-1, dgk-1,
pde-4, nep-2, aex-3, cab-1, pde-1, twk-39, unc-77, pkc-1, dop-5, jnk-1, rimb-1, unc-25, snt-4, unc-41, unc-79, unc-17, gpa-7, kin-2, unc-49, gpa-3, npr-28, unc-13, mod-1, dop-3, pkc-2,
cpna-5, npr-27, egl-8, K11H12.9, avr-14, sbt-1, klu-2, unc-58, egl-10, unc-7, npr-16, lgc-46, gar-3, ser-3, marc-5, unc-103, amt-3, camt-1, cal-4, rbf-1, bar-1, glr-5, ncx-4, mgl-2, sesn-1,
npr-18, tax-6, unc-32, unc-18, unc-9, flp-18, qui-1, K09E9.4, avr-15, gpcp-1, ace-2, mec-4, nsf-1, cat-1, mef-2, unc-31, plc-1, trk-1, egl-36, gnrr-4, rga-6, tbc-16, ckr-2, lgc-57, tpa-1,
sol-1, nca-2, clip-1, snt-1, egl-47, nhr-6, sng-1, ckk-1, ser-4, snt-7, daf-37, jph-1, pept-3, dkf-2, tyra-3, madd-4, ist-1, kin-1, cpna-4, gar-2, tom-1, twk-7, lgc-56, lgc-39, unc-10
